# Clmn

Organism: Mus musculus
Source: miEAA, miRTarBase mature

microRNAs (17):
- mmu-miR-1971
- mmu-miR-24-3p
- mmu-miR-129-1-3p
- mmu-miR-181d-5p
- mmu-miR-3087-3p
- mmu-miR-693-3p
- mmu-miR-3470a
- mmu-miR-181c-5p
- mmu-miR-3470b
- mmu-miR-129-2-3p
- mmu-miR-1981-5p
- mmu-miR-208a-5p
- mmu-miR-679-5p
- mmu-miR-3110-5p
- mmu-miR-5125
- mmu-miR-181b-5p
- mmu-miR-181a-5p
